habituation
Canis lupus familiaris, Gene Ontology annotations

A decrease in a behavioral response to a repeated stimulus. This is exemplified by the failure of a person to show a startle response to a loud noise that has been repeatedly presented.

Identifier: GO:0046959
Parent terms: is a nonassociative learning
Aspect: biological process
Evidence codes: IEA electronic annotation

Genes annotated directly (1):
- SHANK1 (SH3 and multiple ankyrin repeat domains 1): involved in, IEA
